peritoneal mesothelioma
Homo sapiens, Harmonizome dataset DISEASES Text-mining Gene-Disease Association Evidence Scores

A peritoneum cancer that develops from cells of the mesothelium and is located_in the peritoneum. (Human Disease Ontology, DOID_1788)

Set type: disease
Association: gene-disease associations from automated text-mining of biomedical literature
Measurement: association by text-mining

Genes (56):
CALB2, KAZALD1, CDC50B, KRT5, CLDN15, MAPK13, RAB25, PTGER4, EFEMP2, MUC4, BCAM, WT1, BIRC5, CDH11, FXYD1, PDGFRB, NME1, PIN1, PDGFRA, PDPN, XIAP, RICTOR, FUT4, SPHK1, CCNE1,
CFB, FABP4, THBD, IGF2, CD86, KRT20, HAS1, MAF, PIP, MUC1, MCAM, MC1R, EGFR, KRT7, MTOR, TYRO3, MSLN, HPSE, HLA-G, DIABLO, ANGPT1, EIF4EBP1, KRT18, CD24, CDK1,
CDKN2A, TAP1, NOTCH3, SAA1, IL6, HMGB1
